Transcription factor: ZNF286B (zinc finger protein 286B (pseudogene))
Species: Homo sapiens
Database: ChEA3 tissue library, innate immunity
Content: genes co-expressed with the factor in samples of this tissue

Co-expressed genes (300):
PCDH11X, RAX2, PCDH9, METTL6, UNC13C, BCL2L15, MTRNR2L2, FAM74A4, CDH7, ST8SIA5, KCNJ14, ZNF134, TPRXL, CEP164P1, SMIM31, RP11-586D19.1, ZNF594, EPS15P1, TTC16, HTR1D, RGR, WASHC2EP, CD300LD, FAM153B, NXNL2,
SLC28A2, RBFOX3, CDKL3, ART3, ADIPOQ, RP5-961K14.2, EIF3EP2, TM4SF20, GDF5, ZNF460, SBSPON, SPMIP5, FAM90A24, GREB1, FFAR1, IYD, UGT8, DPPA3, GGT6, PTCHD1, LGSN, CLEC3A, MEIOC, ARHGAP42P4, GHR,
TECRL, MRPS17P1, RP11-564A8.4, RP11-29H23.5, FAM161A, AC008686.1, CFAP70, PYHIN1, SLC23A3, RP11-347J14.4, SLC36A2, MRLN, AL354828.1, NOS1, OR7D2, PKD2L2, RASSF6, DDX50P1, PSMD10P2, RP3-499B10.3, OR51E2, GVQW1, H3C6, NWD1, RP11-95J11.1,
RP1-34L19.1, UGT2A1, MOV10L1, C6orf141, IQANK1, CYP17A1, RP11-624J6.2, KIF19, MORN1, IARS2P1, DNAH6, CIART, RP11-64D22.1, ZNF724, RHBG, GLB1L3, BCO2, CPN2, OR11A1, MORN3, CLK4, FUT1, DRC3, CCDC180, PLEKHH2,
PRR23C, ZNF774, ART4, HYKK, CTD-2542C24.2, PLIN5, ANKRD30B, RP11-749H20.3, HRG, TPTE2P2, CFAP65, FHDC1, SDR42E1, ZNF568, OPRD1, NFX1, AP006285.1, AP006285.2, SPPL2B, COX6B2, CYB5R5, AARD, RPS11P6, ESRRG, TTC6,
ZNF519, XX-CR54.1, DND1P1, ZNF714, PLPP2, PARD6G, PABPC1P11, RP11-175P19.2, TIAM2, PTGES3L, HUNK, ANKRD45, OTP, ZNF253, POU6F2, ZNF440, UNC80, MYO3B, PALMD, PON3, XPNPEP3, ARHGAP28, ZNF578, PCDH11Y, RP3-340H11.2,
CSMD3, TBX4, SPIRE2, IGSF1, GTF2IRD2P1, CTD-2206N4.4, TMEM213, ALG11, CSPG4P12, RNF43, NANOG, PKD1L2, RP11-364B6.2, RP11-346I3.2, WNT2B, WFDC11, MIGA1, NPAP1P2, PEX11A, SLC19A4P, FOXL2NB, GPR137C, MAGEB10, DMBX1, LIN52,
WDR93, ZNF486, GDPD4, KLF2P4, ZNF221, RP11-153I24.5, RP11-432M8.18, RDH16, SLC52A3, NME9, MTRNR2L13, VRTN, SOSTDC1, DPH7, AC008072.1, ESAM, RPS26P56, CCDC30, ANKFN1, TMEM231, RASSF9, C17orf75, AK9, RPL3L, ZNF776,
RP11-1016B18.1, SV2C, ZNF396, CWF19L2, HTN3, CEACAM22P, PPP1R14D, ZNF667, ASPA, ZNF835, RP11-77H9.1, RP11-111M22.2, RNFT2, GADL1, RP11-308D16.2, DIO2, RPS6P7, ZNF157, ZNF766, MTND5P5, TRAPPC3L, LINC02210, RPL36AP13, NPAP1, IFT22,
FTO, NR1I3, ZBTB20, ZNF383, TULP1, A1CF, ZNF788P, DGKB, OR11H13P, EFCAB3, MROH2B, PDE4C, DENND2C, RHD, ZNF471, HMGB1P8, TMC7, EPPK1, LAS1L, CKLF-CMTM1, FUT2BP, PRORSD1P, FAM238B, ZRSR2P1, RP11-834C11.7,
ERCC6L, ZNF419, LRRC74B, SLC15A1, C1orf167, PRND, RPS3AP41, GPLD1, RP11-209M4.1, RPL17P33, OR11H12, GPR83, TRMT9B, TCTN1, HMGB1P7, HMGB1P16, SRMP2, EEF1DP6, CH17-60O17.11, IGHVII-44-2D, OR2AO1P, RP11-236P24.1, FAM90A18, FAM90A19, FAM90A16,
FAM90A9, CCDC187, RP11-142L1.3, RP11-472B18.1, FABP2, ACADL, RP11-1060J15.3, ZNF483, PCGF7P, CTD-2643K12.1, SVOP, SHLD2P2, CH17-60O17.7, CCDC8, MTRNR2L5, MED15P9, ZBTB8A, RP11-1084A12.1, CCDC158, RP11-480N24.4, GDNF, HRK, KIAA2012, GTF2IP7, ZNF345
